# TIGD7 (tigger transposable element derived 7)

Organism: Homo sapiens
Source: ChEA3 tissue library, innate immunity
Content: genes co-expressed with the factor in samples of this tissue

Co-expressed genes (300):
HNRNPA1P42 RP1-190J20.2 ZNF184 SPACA3 PWWP2AP1 RP11-502F1.2 RP11-521D12.4 RP1-182O16.2 AC007967.2 RP11-48O20.5 MGAT2P2 REG3G RHEBP3 KRT6C HMGB1P48 MGAT2P1 HMGN1P15 RP11-4K3__A.3 CYP4F9P RGS21 ARL2BPP10 CTD-2206G10.2 BOLA3P4 RP11-481K16.2 LGALS13
NDUFA3P3 HMGB1P37 GIMAP3P NDUFB4P2 AL022344.2 RP11-265B8.5 TPRKBP2 DUTP1 ENPP7P14 SPHAR MAGEB3 MROH3P RP11-408I18.9 CBX3P4 AC093063.2 REXO1L12P NACAP2 RP11-122L4.2 GOLGA2P4 LA16C-13E4.3 AC124914.3 MTCO1P51 FAM25BP RP11-82O19.2 S100A11P1
RP11-484D2.3 EXOSC3P1 ACTP1 KRT18P55 RP11-80I15.1 RP11-588L15.1 RP11-40C6.2 C19orf73 C9orf153 CYP21A1P TECTA RP11-286H14.4 RP11-296P7.4 SERBP1P1 KRT8P33 PNPLA5 AC007229.3 RP4-764D2.1 TMEM253 AC069282.6 UTP15 RP11-1029M24.1 RP11-27I1.4 GAGE2E PRAMEF1
RP11-457M11.6 CD200R1L ANKRD30BP2 ASS1P12 CTD-2647E9.1 GUSBP9 AC145141.1 JRK RP11-814E24.3 MORC1 RP11-187C18.3 RP11-497H16.5 ENPP7P2 HNRNPA3P8 PPP1R42 CHRNA9 RP11-548H18.2 NF1P11 IL12RB2 MTND4P9 SFRP5 RP11-812E19.9 AK3P3 RPSAP6 TRAJ3
AF186192.5 ANKRD18EP ATP6V0E1P3 OR2H4P RP11-111F5.6 MTND4LP22 RP11-73E17.3 RP1-197J16.1 MTND1P32 RP11-511B7.1 IGHV3-57 TRAJ4 SPDYE14 ACTRT1 MTND2P2 RP11-428G5.4 RPL23AP92 ZNF534 MARK2P9 RP11-81H14.4 RPL9P2 CYP4Z2P MSX2P1 RP5-967N21.7 RP11-815I9.5
MTND3P10 AMELX MTND4LP14 RP11-90O23.1 DEUP1 CTD-2323K18.2 COX6CP14 ARMCX5 RP11-480G7.2 OMP RPS4XP10 RPS20P4 SLC6A19 SERPINA5 RP11-874G11.1 GZMH KRTDAP TVP23BP1 BEND3 MTCO3P43 NF1P6 RPL7P61 OR2AG2 MTND4P26 IGHV3OR16-8
OR1J1 ERVFRD-3 RP11-325E14.5 SNRPEP5 RP11-801G16.2 MTND5P26 AC098614.1 BMS1P21 RP11-304C12.4 MARK2P8 ZNF730 RP11-101E5.7 RPS15AP16 CTD-2547E10.3 HMGN1P36 MAP10 HNRNPLP2 THAP12P7 BTBD6P1 MTND2P32 AC064850.4 AC073410.1 OR7E47P RP4-566D2.1 RP11-123C21.1
RP11-20L24.1 AC008850.3 TRAJ22 PHACTR2P1 IGBP1P4 KRT18P63 RPL17P26 CCDC197 MROH5 IGFL3 AC139085.2 RBM22P4 CH17-212P11.4 IGHV3-71 EFL1P1 RPS7P4 TRAJ33 RAB41 OR1R1 SLC5A8 MYOZ3 RP11-77K12.5 ALDOAP2 TAFA1 MEIG1
TRGV1 DHX35 RNASEL RP11-715J22.1 UCN OLIG3 NTAQ1 TRAJ42 REXO1L6P CCDC25 BUB1B-PAK6 LUZP6 CXADRP3 AC010677.5 CD8B TRAJ32 RPL35P1 RP11-16L9.1 EGLN1P1 AL358852.1 EOMES HCG4 ECEL1P2 PSMC1P9 RP11-681N23.1
RP5-1041C10.3 UGT1A10 RP11-615J4.4 ACTG1P17 SUGT1P3 IGHV3-7 ZNF812P USP32P3 AC090804.1 PMS1 FTH1P22 SLFNL1 RP11-744K17.8 TRAV5 ZSCAN25 MYH8 IGKV2-24 EMID1 ST13P2 PHF7 YBX1P4 Z98941.1 CD3D PMS2P4 STK32A
TMEM42 RP11-554D14.2 GAPDHP72 IFT46 PRF1 HMGB1P31 KLRA1P THAP7 RP11-125H8.1 RP3-347M6.1 IGHV3-64 ATPSCKMT NPM1P30 ZNF398 USP40 ANTXRL C1orf146 TATDN1 NAPEPLD GPR143 MTCO2P2 ANKRD20A8P RP11-432B6.3 R3HCC1 ZSCAN20
VPREB1 PAIP1P1 NPM1P18 PLA2G5 GLYCTK AC027612.6 PPIAP19 TYSND1 HNRNPA1P15 CATSPER3 OR7E126P VPS33B ZNF69 RP11-1280N14.3 ANTXRLP1 BTBD18 NOP16 DCAF4L1 SELENOV IFT56 RP11-20I23.1 RPL5P5 ZNF530 EMC1 RP11-798G7.4
